# regulation of translation

Organism: Homo sapiens
Source: Gene Ontology annotations
Aspect: biological process
Further genes annotated only to more specific terms: 367
Evidence codes: IBA biological aspect of ancestor; IDA direct assay; IEA electronic annotation; IMP mutant phenotype; ISS sequence or structural similarity; NAS non-traceable author statement; TAS traceable author statement

Any process that modulates the frequency, rate or extent of the chemical reactions and pathways resulting in the formation of proteins by the translation of mRNA or circRNA.

Genes annotated directly (28):
- EIF2A (eukaryotic translation initiation factor 2A): involved in, IMP PMID:12133843
- MTPN (myotrophin): involved in, NAS PMID:12031792
- ELP4 (elongator acetyltransferase complex subunit 4): involved in, NAS PMID:22854966
- TCOF1 (treacle ribosome biogenesis factor 1): involved in, IMP PMID:26399832
- APP (amyloid beta precursor protein): involved in, ISS
- DDX25 (DEAD-box helicase 25): involved in, ISS; IEA
- GEMIN5 (gem nuclear organelle associated protein 5): involved in, IMP PMID:25911097; IMP PMID:27507887
- EIF2B4 (eukaryotic translation initiation factor 2B subunit delta): involved in, NAS PMID:12556349
- QTMAN (queuosine-tRNA mannosyltransferase): involved in, IDA PMID:37992713; IBA
- ELP3 (elongator acetyltransferase complex subunit 3): involved in, NAS PMID:22854966
- ELP5 (elongator acetyltransferase complex subunit 5): involved in, NAS PMID:22854966
- EIF4E (eukaryotic translation initiation factor 4E): involved in, IDA PMID:22578813
- NAT10 (N-acetyltransferase 10): involved in, IDA PMID:35679869
- NOLC1 (nucleolar and coiled-body phosphoprotein 1): involved in, IMP PMID:26399832
- ATXN2 (ataxin 2): involved in, NAS PMID:16835262
- QTGAL (queuosine-tRNA galactosyltransferase): involved in, IDA PMID:37992713
- NANOS3 (nanos C2HC-type zinc finger 3): involved in, ISS
- RBM3 (RNA binding motif protein 3): involved in, ISS; IBA
- ELP2 (elongator acetyltransferase complex subunit 2): involved in, NAS PMID:22854966
- ELP6 (elongator acetyltransferase complex subunit 6): involved in, NAS PMID:22854966
- METTL18 (methyltransferase 18, RPL3 N3(tau)-histidine): involved in, IMP PMID:33693809; IBA
- ALKBH5 (alkB homolog 5, RNA demethylase): involved in, IDA (has input SF3B1; part of regulation of translation) PMID:36944332
- MAPKAPK5 (MAPK activated protein kinase 5): involved in, IDA PMID:21329882
- DUS3L (dihydrouridine synthase 3 like): involved in, IDA PMID:34556860
- ELP1 (elongator acetyltransferase complex subunit 1): involved in, NAS PMID:22854966
- METAP1 (methionyl aminopeptidase 1): involved in, TAS PMID:16386852
- RBM4B (RNA binding motif protein 4B): involved in, ISS; IEA
- FOXO3 (forkhead box O3): involved in, IDA PMID:21329882

Genes annotated directly: involved in, IBA (7):
- CYFIP1 (cytoplasmic FMR1 interacting protein 1)
- GCN1 (GCN1 activator of EIF2AK4)
- MRPL1 (mitochondrial ribosomal protein L1)
- MRPL4 (mitochondrial ribosomal protein L4)
- MSI1 (musashi RNA binding protein 1)
- MSI2 (musashi RNA binding protein 2)
- PUM3 (pumilio RNA binding family member 3)

Genes annotated directly: involved in, IEA (12):
- AIRE (autoimmune regulator)
- BOLL (boule RNA binding protein)
- CPEB1 (cytoplasmic polyadenylation element binding protein 1)
- CPEB2 (cytoplasmic polyadenylation element binding protein 2)
- CPEB3 (cytoplasmic polyadenylation element binding protein 3)
- CPEB4 (cytoplasmic polyadenylation element binding protein 4)
- FMR1 (fragile X messenger ribonucleoprotein 1)
- FXR1 (FMR1 autosomal homolog 1)
- FXR2 (FMR1 autosomal homolog 2)
- NEURL1 (neuralized E3 ubiquitin protein ligase 1)
- PUM2 (pumilio RNA binding family member 2)
- RPL10 (ribosomal protein L10)

Shown not to apply (2):
- PKP3 (plakophilin 3): involved in, IMP PMID:25225333
- PCIF1 (phosphorylated CTD interacting factor 1)

Complexes and other annotated entities (6):
- Elongator holoenzyme complex: involved in, NAS PMID:22854966
- 28S mitochondrial small ribosomal subunit: involved in, IEA
- 39S mitochondrial large ribosomal subunit: involved in, IEA
- 60S cytosolic large ribosomal subunit: involved in, IEA
- 40S cytosolic small ribosomal subunit: involved in, IEA
- 60S cytosolic large ribosomal subunit, striated muscle variant: involved in, IEA

Identifier: GO:0006417
Synonyms: regulation of protein anabolism; regulation of protein biosynthesis; regulation of protein formation; regulation of protein synthesis
Parent terms: is a post-transcriptional regulation of gene expression; is a regulation of protein metabolic process
Regulates: regulates translation
Child terms with annotated genes: regulation of translational initiation (91); regulation of translational elongation (15); regulation of translational termination (6); translational readthrough (8); translational attenuation (2); negative regulation of translation (217); regulation of translation in response to stress (21); positive regulation of translation (139); regulation of mitochondrial translation (22); circadian regulation of translation (2); regulation of translation at synapse (7); regulation of translation involved in cellular response to UV (1); regulation of cytoplasmic translation (50)
